MRPL16 (Saccharomyces cerevisiae): relations recorded in curated interaction databases

MRPL16 interacts with ACO2 (IntAct/BioGRID) [PMID 16554755]; CCR4 (BioGRID) [PMID 29158339]; FAS1 (IntAct) [PMID 16429126]; IMD3 (IntAct) [PMID 16429126]; MRM1 (IntAct) [PMID 16429126]; MRPL1 (IntAct) [PMID 16429126]; MRPL10 (IntAct/BioGRID) [PMID 11805826, 16429126, 24675956]; MRPL13 (IntAct/BioGRID) [PMID 16429126, 16554755, 24675956]; MRPL15 (IntAct) [PMID 16429126, 24675956]; MRPL17 (IntAct) [PMID 16429126, 24675956]; MRPL20 (IntAct/BioGRID) [PMID 11805826, 16429126, 24675956]; MRPL22 (IntAct) [PMID 16429126, 24675956]; MRPL23 (IntAct/BioGRID) [PMID 11805826, 16429126, 24675956]; MRPL24 (IntAct) [PMID 16429126, 24675956]; MRPL27 (IntAct) [PMID 16429126, 24675956]; MRPL28 (IntAct/BioGRID) [PMID 11805826, 16429126, 24675956]; MRPL3 (IntAct/BioGRID) [PMID 11805826, 16429126, 24675956]; MRPL32 (IntAct) [PMID 24675956]; MRPL33 (IntAct) [PMID 24675956]; MRPL35 (IntAct/BioGRID) [PMID 11805826, 16429126, 24675956]; MRPL36 (IntAct) [PMID 16429126, 24675956]; MRPL38 (IntAct) [PMID 24675956]; MRPL39 (IntAct) [PMID 16429126, 24675956]; MRPL4 (IntAct/BioGRID) [PMID 11805826, 16429126, 24675956]; MRPL40 (IntAct) [PMID 24675956].
MRPL16 interacts with MRPL44 (IntAct) [PMID 16429126]; MRPL49 (IntAct) [PMID 24675956]; MRPL50 (IntAct) [PMID 24675956]; MRPL51 (IntAct/BioGRID) [PMID 11805826, 16429126, 24675956]; MRPL9 (IntAct/BioGRID) [PMID 16429126, 24675956]; NAB2 (BioGRID) [PMID 19840948]; NAF1 (IntAct) [PMID 14690591]; PWP1 (IntAct) [PMID 16429126]; RRP12 (IntAct) [PMID 16429126]; SHQ1 (IntAct) [PMID 16429126]; SSA2 (IntAct) [PMID 16429126]; TPS2 (IntAct) [PMID 16429126]; TYW1 (IntAct) [PMID 16429126]; UTP20 (IntAct/BioGRID) [PMID 11805826, 16429126]; XRN1 (IntAct) [PMID 16429126].
MRPL16 is in a complex with MRPL1 (IntAct) [PMID 14681455, 25609543, 28154081]; MRPL10 (IntAct) [PMID 14681455, 25609543, 28154081]; MRPL11 (IntAct) [PMID 14681455, 25609543, 28154081]; MRPL13 (IntAct) [PMID 14681455, 25609543, 28154081]; MRPL15 (IntAct) [PMID 14681455, 25609543, 28154081]; MRPL17 (IntAct) [PMID 14681455, 25609543, 28154081]; MRPL19 (IntAct) [PMID 14681455, 25609543, 28154081]; MRPL20 (IntAct) [PMID 14681455, 25609543, 28154081]; MRPL22 (IntAct) [PMID 14681455, 25609543, 28154081]; MRPL23 (IntAct) [PMID 14681455, 25609543, 28154081]; MRPL24 (IntAct) [PMID 14681455, 25609543, 28154081]; MRPL27 (IntAct) [PMID 14681455, 25609543, 28154081]; MRPL28 (IntAct) [PMID 14681455, 25609543, 28154081]; MRPL3 (IntAct) [PMID 14681455, 25609543, 28154081]; MRPL32 (IntAct) [PMID 14681455, 25609543, 28154081]; MRPL33 (IntAct) [PMID 14681455, 25609543, 28154081]; MRPL35 (IntAct) [PMID 14681455, 25609543, 28154081]; MRPL36 (IntAct) [PMID 14681455, 25609543, 28154081]; MRPL37 (IntAct) [PMID 14681455, 25609543, 28154081]; MRPL38 (IntAct) [PMID 14681455, 25609543, 28154081]; MRPL39 (IntAct) [PMID 14681455, 25609543, 28154081]; MRPL4 (IntAct) [PMID 14681455, 25609543, 28154081]; MRPL40 (IntAct) [PMID 14681455, 25609543, 28154081]; MRPL44 (IntAct) [PMID 14681455, 25609543, 28154081]; MRPL49 (IntAct) [PMID 14681455, 25609543, 28154081].
MRPL16 is in a complex with MRPL50 (IntAct) [PMID 14681455, 25609543, 28154081]; MRPL51 (IntAct) [PMID 14681455, 25609543, 28154081]; MRPL9 (IntAct) [PMID 14681455, 25609543, 28154081].